axon regeneration (GO:0031103)
Caenorhabditis elegans, WormEnrichr library GO Biological Process 2018

Set type: genes annotated to a Gene Ontology biological process

Genes (15):
mig-10 tph-1 ced-10 dlk-1 mlk-1 cebp-1 fkh-9 svh-1 mek-1 kgb-1 pmk-3 unc-34 svh-2 mkk-4 vhp-1
